Organism: Bos taurus
Source: Gene Ontology annotations
Aspect: biological process
Evidence codes: IEA electronic annotation

Genes annotated directly (2):
- CUL3 (cullin 3): involved in, IEA
- GNL3 (G protein nucleolar 3): involved in, IEA

Further genes annotated to more specific terms (3):
POFUT3, FUT9, ZFP36L2

GO term: stem cell division
The self-renewing division of a stem cell. A stem cell is an undifferentiated cell, in the embryo or adult, that can undergo unlimited division and give rise to one or several different cell types.
Identifier: GO:0017145
Synonyms: stem cell renewal
Parent terms: is a cell division
Child terms with annotated genes: somatic stem cell division (3)
